Set: Valvular heart disease/ heart chambers
Species: Homo sapiens
Database: Enrichr library PheWeb 2019
Set type: genes mapped to variants associated with a trait
Resource: http://pheweb.sph.umich.edu/

Genes (24):
- GABRB2 (gamma-aminobutyric acid type A receptor subunit beta2)
- TTC28 (tetratricopeptide repeat domain 28)
- MAN1B1 (mannosidase alpha class 1B member 1)
- SPTLC3 (serine palmitoyltransferase long chain base subunit 3)
- RBFOX1 (RNA binding fox-1 homolog 1)
- SVEP1 (sushi, von Willebrand factor type A, EGF and pentraxin domain containing 1)
- DDC (dopa decarboxylase)
- ZFHX4 (zinc finger homeobox 4)
- NAV2 (neuron navigator 2)
- FREM1 (FRAS1 related extracellular matrix 1)
- ID2 (inhibitor of DNA binding 2)
- ZFAT (zinc finger and AT-hook domain containing)
- GNAI3 (G protein subunit alpha i3)
- PDHA2 (pyruvate dehydrogenase E1 subunit alpha 2)
- MDN1 (midasin AAA ATPase 1)
- PITPNB (phosphatidylinositol transfer protein beta)
- GRPEL1 (GrpE like 1, mitochondrial)
- ATP10B (ATPase phospholipid transporting 10B (putative))
- TXNDC8 (thioredoxin domain containing 8)
- GABRG1 (gamma-aminobutyric acid type A receptor subunit gamma1)
- RABGAP1L (RAB GTPase activating protein 1 like)
- RNF144A (ring finger protein 144A)
- ANKRD6 (ankyrin repeat domain 6)
- LYRM2 (LYR motif containing 2)
